Organism: Mus musculus
Source: Enrichr library MGI Mammalian Phenotype 2017
Set type: genes associated with a phenotype

Genes (26):
- Col1a1 (collagen, type I, alpha 1)
- Runx3 (runt related transcription factor 3)
- Serpinf1 (serine (or cysteine) peptidase inhibitor, clade F, member 1)
- Sfrp4 (secreted frizzled-related protein 4)
- Id1 (inhibitor of DNA binding 1, HLH protein)
- Wnt16 (WNT family member 16)
- Ppard (peroxisome proliferator activator receptor delta)
- Csf1r (colony stimulating factor 1 receptor)
- Il10 (interleukin 10)
- Col1a2 (collagen, type I, alpha 2)
- Col12a1 (collagen, type XII, alpha 1)
- Inpp5d (inositol polyphosphate-5-phosphatase D)
- Ppib (peptidylprolyl isomerase B)
- Klf10 (Kruppel-like transcription factor 10)
- Isg15 (ISG15 ubiquitin-like modifier)
- Ly6a (lymphocyte antigen 6 family member A)
- Lrp5 (low density lipoprotein receptor-related protein 5)
- Fzd9 (frizzled class receptor 9)
- Calca (calcitonin/calcitonin-related polypeptide, alpha)
- Gja1 (gap junction protein, alpha 1)
- Bbx (bobby sox HMG box containing)
- Ebf2 (early B cell factor 2)
- Chad (chondroadherin)
- Cldn18 (claudin 18)
- Ncor2 (nuclear receptor co-repressor 2)
- Snx10 (sorting nexin 10)

Gene list: MP:0004991 decreased bone strength
